GOMF_G_PROTEIN_COUPLED_OLFACTORY_RECEPTOR_ACTIVITY
Homo sapiens, MSigDB 2026.2.Hs, GO molecular function

G protein-coupled olfactory receptor activity

Exact source: GO:0038022

Members (8):
OR1A1, OR1A2, OR1E3, OR1G1, OR51E2, OR5AN1, OR5V1, OR6A2
